male posterior alae
Caenorhabditis elegans, WormBase phenotype annotations

Males have alae that extend into the tail region. Alae are small linear ridges running along the lateral lines of the cuticle. In C. elegans alae do not extend into the tail region (Wormatlas).

Identifier: WBPhenotype:0001693
Parent terms: is a alae variant; is a male tail sensory ray differentiation variant

Genes whose perturbation gives this phenotype (5):
- unc-37 (Transcription factor unc-37): (allele) WBPaper00036225
- mab-5 (Homeobox protein mab-5): (allele) WBPaper00000913; (allele) WBPaper00004616
- bar-1 (Beta-catenin/armadillo-related protein 1): (allele) WBPaper00004616
- pal-1 (Homeobox protein pal-1): (allele) WBPaper00004312
- lsy-22 (STI1 domain-containing protein): (allele) WBPaper00036225
